Organism: Homo sapiens
Source: GenCC gene-disease validity submissions

Genes (1):
- COL1A1 (collagen type I alpha 1 chain): moderate (autosomal dominant, Ambry Genetics)

Disease: combined osteogenesis imperfecta and Ehlers-Danlos syndrome 1
Identifier: MONDO:0030854
